Set: BL4711 (PDCD4)
Species: Homo sapiens
Database: Harmonizome dataset NURSA Protein Complexes
Set type: protein complex
Association: protein-protein complex associations by identification of protein in complex recovered using IP-MS
Measurement: protein complex by immuno-precipitation followed by mass spectrometry

Genes (102):
ACTG1 ACTG2 ARHGEF2 ATF7 ATP2A1 CNOT12 CNTROB CPD CTNND1 CUL5 DARS1 DCD DDX3Y DDX5 DIDO1 DOCK2 DSG1 DSP DYNC1H1 EEF1A1 EEF1A2 EEF1G EIF4A1 EIF4A2 EXOSC10
F5 FLNA FMN2 FNBP4 GAPDH HBP1 HNRNPK HNRNPU HRNR HSP90AA1 HSP90AB1 HSPA1B HSPA2 HSPA4L HSPA5 HSPA6 HSPA8 HSPB1 JAKMIP2 KCNH3 KCTD3 KIF1B KIF1C KNSTRN LARS1
LMNA LTBP4 MAD1L1 MYH9 NAT16 NDRG1 NFAT5 NR5A2 NUCLEOLIN NUMA1 PBRM1 PCBP1 PCBP2 PCBP3 PCMT1 PDCD4 POLDIP3 POLQ PRDX1 PRKAR2A RAE1 RFC2 RFC4 RPL7 RPLP0
RPS3 RPS3A RPS4X RRBP1 RUVBL1 RUVBL2 SHKBP1 STAB2 TARDBP TMEM205 TOP2A TOP2B TPR TRIM42 TRIML2 TUBA1C TUBA3E TUBA4A TUBB TUBB2A TUBB4B TUBB6 UBQLN1 UBQLN4 VIM
YWHAG ZBTB33
